OGG1
Saccharomyces cerevisiae, YeastEnrichr library GO Biological Process 2018

Set type: genes annotated to a Gene Ontology biological process

Genes (12):
DDC1, YAF9, SWC4, HSP30, HRR25, NPL6, HST4, ARP4, MRC1, RRD1, YEN1, ARP8
